Organism: Mus musculus
Source: TFLink, small- and large-scale evidence

Targets (1):
Mmp9

Transcription factor: Ilk (integrin linked kinase)
